# oocyte maturation defect 7

Organism: Homo sapiens
Source: GenCC gene-disease validity submissions

Genes (1):
- PANX1 (pannexin 1): strong (autosomal dominant, Labcorp Genetics (formerly Invitae)) PMID:30918116; strong (autosomal dominant, PanelApp Australia) PMID:30918116 PMID:32838805; strong (autosomal recessive, PanelApp Australia) PMID:30918116 PMID:32838805

Identifier: MONDO:0032810
